microRNA set: regulation of T cell activation (GO:0050863)
Species: Rattus norvegicus
Database: miEAA, GO Annotations indirect mature

microRNAs (1):
rno-miR-22-5p
